Organism: Homo sapiens
Source: Enrichr library Virus-Host PPI P-HIPSTer 2020
Set type: human proteins that interact, or are predicted to interact, with a virus or viral protein
Resource: http://phipster.org/

Genes (29):
YWHAE YWHAQ ELAVL1 EGFR SIRT1 EZR VCAM1 APP SFN STAT3 GRB2 YWHAB SRC VCP ARHGEF4 YWHAZ PAICS AHCY NDUFA9 SACK1F YWHAH CSNK2A1 BRCA1 YWHAG PLD1
FN1 STAT1 BAG3 SUMO2

Gene list: Horsepox virus HSPV053 (palmytilated EEV membrane glycoprotein)
